# neuron fate specification

Organism: Drosophila melanogaster
Source: Gene Ontology annotations
Aspect: biological process
Evidence codes: IBA biological aspect of ancestor; IDA direct assay; IEA electronic annotation; IGI genetic interaction; IMP mutant phenotype

The process in which a cell becomes capable of differentiating autonomously into a neuron in an environment that is neutral with respect to the developmental pathway. Upon specification, the cell fate can be reversed.

Genes annotated directly (9):
- oc (ocelliless): involved in, IBA
- tup (tailup): involved in, IEA; IBA
- mid (midline): involved in, IMP PMID:19088087
- Delta (delta): involved in, IMP PMID:8755475
- Ppt1 (Palmitoyl-protein thioesterase 1): involved in, IMP PMID:21203506
- N (Notch): involved in, IMP PMID:8755475
- CycE (Cyclin E): involved in, IDA PMID:19914234
- fz (frizzled): involved in, IGI with fz2 PMID:10457026
- fz2 (frizzled 2): involved in, IGI with fz PMID:10457026

Further genes annotated to more specific terms (22):
Actbeta amon dac daw dpp exex ey Fur2 gbb hpo kibra l(2)gl Mad melt Mer myo put sav Smox tkv tld wts

Identifier: GO:0048665
Parent terms: is a cell fate specification; part of neuron fate commitment
Child terms with annotated genes: spinal cord motor neuron cell fate specification (1); photoreceptor cell fate specification (21)
